GO term: butyryl-CoA catabolic process
Species: Bos taurus
Database: Gene Ontology annotations
Description: The chemical reactions a resulting in the resulting in the breakdown of butyryl-CoA.
Identifier: GO:0044580
Synonyms: butyryl-CoA catabolism
Parent terms: is a fatty-acyl-CoA catabolic process
Aspect: biological process
Evidence codes: IEA electronic annotation

Genes annotated directly (2):
- A0AAA9T4D8: involved in, IEA
- NUDT19 (nudix hydrolase 19): involved in, IEA
